positive regulation of antibacterial peptide biosynthetic process
Rattus norvegicus, Gene Ontology annotations

Any process that activates or increases the frequency, rate, or extent of antibacterial peptide biosynthesis.

Identifier: GO:0006963
Synonyms: antibacterial peptide induction; antibacterial polypeptide induction; up regulation of antibacterial peptide biosynthetic process; up-regulation of antibacterial peptide biosynthetic process; upregulation of antibacterial peptide biosynthetic process
Parent terms: is a positive regulation of antibacterial peptide production; is a positive regulation of antimicrobial peptide biosynthetic process; is a regulation of antibacterial peptide biosynthetic process
Regulates: positively regulates antibacterial peptide biosynthetic process
Child terms with annotated genes: positive regulation of biosynthetic process of antibacterial peptides active against Gram-positive bacteria (1)
Aspect: biological process
Evidence codes: ISO sequence orthology

Genes annotated directly (1):
- Nod2 (nucleotide-binding oligomerization domain containing 2): acts upstream of or within, ISO
